Organism: Canis lupus familiaris
Source: Gene Ontology annotations
Aspect: biological process
Evidence codes: IEA electronic annotation

Genes annotated directly (1):
- ATP2B4 (ATPase plasma membrane Ca2+ transporting 4): involved in, IEA

GO term: negative regulation of nitric oxide biosynthetic process
Any process that stops, prevents, or reduces the frequency, rate or extent of the chemical reactions and pathways resulting in the formation of nitric oxide.
Identifier: GO:0045019
Synonyms: down regulation of nitric oxide biosynthetic process; down-regulation of nitric oxide biosynthetic process; downregulation of nitric oxide biosynthetic process; negative regulation of nitric oxide anabolism; negative regulation of nitric oxide biosynthesis; negative regulation of nitric oxide formation
Parent terms: is a negative regulation of biosynthetic process; is a regulation of nitric oxide biosynthetic process
Regulates: negatively regulates nitric oxide biosynthetic process
